# Kagami-Ogata syndrome due to maternal 14q32.2 hypermethylation ORPHA:254534

Organism: Homo sapiens
Source: Enrichr library Orphanet Augmented 2021
Set type: genes associated with a disease
Resource: http://www.orphadata.org/

Genes (101):
ACTL6B, ADCYAP1R1, ADGRB3, ANK2, ASTN1, ASXL3, CACNA2D1, CACNG7, CDH11, CDH2, CDO1, CELF3, CNTFR, COL11A1, CPT1C, CRMP1, CSRNP3, DCX, DENND2A, DLK1, DUSP26, DZIP1, EFS, ELAVL3, FAT3,
FBN3, FLNC, FNDC4, FNDC5, FREM1, FRZB, GAL3ST3, GAP43, GDAP1L1, GPR173, HFM1, IGDCC3, IGDCC4, IGF2, IGFBPL1, IGLON5, KALRN, KCNT2, LRCH2, LRRTM1, MAGED4, MAGED4B, MAGEL2, MAP1B, MAP6,
MEG3, MEIS3, MMP16, MPDZ, MYCN, NACAD, NCAN, NES, NKAIN1, NREP, OBSL1, OPCML, PABPC5, PALM, PCDH18, PCDHA2, PCDHGB6, PHYHIPL, PNMA8A, PRTG, PTN, PTPRD, PTPRN, PTPRS, PURG,
RCOR2, RELN, ROBO2, RTL1, RUNX1T1, SALL2, SEMA5B, SHC2, SMARCA1, SORCS1, SOX11, SPSB4, ST8SIA2, ST8SIA3, STMN2, TCEAL5, TCEAL7, THY1, TMEFF1, TMEM35A, TRO, TTC28, TUBB2B, VAT1L, ZNF423,
ZNF521
